TYK2-IN-12
Homo sapiens, Probes & Drugs

Targets (4):
- JAK1 (Janus kinase 1): biochemical pActivity 7.34
- JAK2 (Janus kinase 2): biochemical pActivity 7.66; cellular pActivity 5.41
- JAK3 (Janus kinase 3): biochemical pActivity 8.18
- TYK2 (tyrosine kinase 2): biochemical pActivity 7.12; cellular pActivity 6.96
